JIMT1 BREAST
Homo sapiens, Enrichr library Cancer Cell Line Encyclopedia

Set type: genes highly expressed in a cancer cell line relative to other lines
Resource: https://portals.broadinstitute.org/ccle/home

Genes (107):
ADAMTSL4 ALDH1L1 ALKAL2 ANKRD2 ASH2L ATG12 BARX1 C16orf95 CALHM3 CDK12 CDK4 CDSN CHRDL1 CORO6 CPAMD8 CPZ CST13P DDHD2 DLK2 DNAH12 DUSP3 DYNLRB2 ECM2 EEF1AKMT3 FAM174B
FBLN2 FBXL20 GJA5 GPC5 GRAMD2A GSK3B HCAR1 HSD3B1 INSL3 ITCH IVL JPH2 KLK5 KLK8 KRABD1 LOC100505783 LOC100506046 LOC100506655 LOC100507033 LOC100507140 LOC100507186 LOC100507429 LOC100507516 MAGEC2 MAMDC2
MED1 MED24 MGAM MIEN1 MPP2 MTHFSD MYPN NALCN NEURL1 NMNAT2 NPTX1 NR1D1 NRAD1 NSD3 ODAD3 OLR1 ORMDL3 OS9 OSER1 OXTR P2RY6 PARS2 PFDN2 PHETA1 PICSAR
PIP4K2C PRDX6 PROM2 PSMA1 PSMD3 PSORS1C2 RAD18 RNF180 S100A5 SIRPB2 SLC12A5 SLC13A3 SLC35D4 SLMAP SOX30 SPACA9 SPATA2 STARD3 SUN3 SUSD3 TMEM40 TMEM44 TMEM61 TNFRSF18 TSFM
TSG101 USP21 XDH ZDHHC7 ZNF354C ZNF488 ZSWIM1
